GO Biological Process Annotations 2015
Organism: Homo sapiens
Source: Harmonizome

CSF1R, GLI2, NR3C1, NTN1, PTCH1, SCRIB (mammary gland duct morphogenesis; The process in which anatomical structures of the mammary ducts are generated and organized. Mammary ducts are epithelial tubes that transport milk. (Gene Ontology, GO_0060603))
SLC11A1 (divalent metal ion export; The directed movement of divalent metal cations, any metal ion with a +2 electric charge, out of a cell or organelle. (Gene Ontology, GO_0070839))
RBPJ (arterial endothelial cell fate commitment; The commitment of a cell to an arterial endothelial cell fate and its capacity to differentiate into an arterial endothelial cell. (Gene Ontology, GO_0060844))
DNM1L (dynamin polymerization involved in membrane fission; The process of creating dynamin polymers, compounds composed of a large number of dynamin monomers. Dynamin polymers form around lipid tubes and contribute to membrane fission. (Gene Ontology, GO_0003373))
TLR3, TLR7, TLR8, TLR9 (positive regulation of interferon-alpha biosynthetic process; Any process that activates or increases the frequency, rate or extent of the chemical reactions and pathways resulting in the formation of interferon-alpha. (Gene Ontology, GO_0045356))
SLC11A1, SLC11A2, SLC30A1, SLC39A8 (cadmium ion transport; The directed movement of cadmium (Cd) ions into, out of or within a cell, or between cells, by means of some agent such as a transporter or pore. (Gene Ontology, GO_0015691))
CLEC3B, F12, HPN, MELTF, PLGRKT (positive regulation of plasminogen activation; Any process that increases the rate, frequency or extent of plasminogen activation. Plasminogen activation is the process in which plasminogen is processed to plasmin. (Gene Ontology, GO_0010756))
CARM1 (histone h3-r17 methylation; The modification of histone H3 by addition of a methyl group to arginine at position 17 of the histone. (Gene Ontology, GO_0034971))
ALOX12 (leukotriene a4 metabolic process; The chemical reactions and pathways involving leukotriene A4. (Gene Ontology, GO_1901751))
CRTAP, P3H1, PPIB (regulation of post-translational protein modification; Any process that modulates the frequency, rate or extent of post-translational protein modification. (Gene Ontology, GO_1901873))
PNPT1, SUPV3L1 (mitochondrial rna catabolic process; The chemical reactions and pathways resulting in the breakdown of RNA transcribed from the mitochondrial genome and occurring in the mitochondrion. (Gene Ontology, GO_0000957))
DLD, GSR, PARK7, TXNRD2 (detoxification of mercury ion; Any process that reduce or remove the toxicity of mercuric ion. These include transport of mercury away from sensitive areas and to compartments or complexes whose purpose is sequestration of mercury ion and/or reduction of mercury ion (Hg[II]) to metallic mercury (Hg[0]). (Gene Ontology, GO_0050787))
CKM (phosphocreatine metabolic process; The chemical reactions and pathways involving phosphocreatine, a phosphagen of creatine present in high concentration in striated muscle which is synthesized and broken down by creatine phosphokinase to buffer ATP concentration. It acts as an immediate energy reserve for muscle. (Gene Ontology, GO_0006603))
AGTR2, CYP4F2, PLA2R1 (negative regulation of icosanoid secretion; Any process that stops, prevents, or reduces the frequency, rate or extent of the controlled release of an icosanoid from a cell. (Gene Ontology, GO_0032304))
HAND2, WT1 (visceral serous pericardium development; The progression of the visceral serous pericardium from its formation to the mature structure. The visceral serous pericardium is the inner layer of the pericardium. (Gene Ontology, GO_0061032))
HDAC6, STUB1 (regulation of chaperone-mediated protein complex assembly; Any process that modulates the frequency, rate, or extent of chaperone-mediated protein complex assembly. Chaperone-mediated protein complex assembly is the aggregation, arrangement and bonding together of a set of components to form a protein complex, mediated by chaperone molecules that do not form part of the finished complex. (Gene Ontology, GO_0090034))
ATP2B4 (negative regulation of citrulline biosynthetic process; Any process that stops, prevents or reduces the frequency, rate or extent of citrulline biosynthetic process. (Gene Ontology, GO_1903249))
BBS2 (protein localization to ciliary membrane; A process in which a protein is transported to, or maintained in, a location within a ciliary membrane. (Gene Ontology, GO_1903441))
CCL11, CHGA, KIT, PIK3CD, RAC1 (mast cell chemotaxis; The movement of a mast cell in response to an external stimulus. (Gene Ontology, GO_0002551))
ABCA7, APOE, CLU, LRPAP1, MYOCD, SRF (regulation of beta-amyloid clearance; Any process that modulates the frequency, rate or extent of beta-amyloid clearance. (Gene Ontology, GO_1900221))
MTERF1 (termination of mitochondrial transcription; The process in which the synthesis of an RNA molecule using a mitochondrial DNA template is completed. (Gene Ontology, GO_0006393))
MT3 (positive regulation of oxygen metabolic process; Any process that activates or increases the frequency, rate or extent of oxygen metabolic process. (Gene Ontology, GO_2000376))
TERF2 (negative regulation of beta-galactosidase activity)
ZFPM1 (negative regulation of interleukin-4 biosynthetic process; Any process that stops, prevents, or reduces the frequency, rate or extent of the chemical reactions and pathways resulting in the formation of interleukin-4. (Gene Ontology, GO_0045403))
SLC11A2, SLC31A1 (copper ion import into cell; The directed movement of copper ions from outside of a cell into the cytoplasmic compartment. This may occur via transport across the plasma membrane or via endocytosis. (Gene Ontology, GO_1902861))
CAV3 (negative regulation of sarcomere organization; Any process that decreases the rate, frequency or extent myofibril assembly by organization of muscle actomyosin into sarcomeres. The sarcomere is the repeating unit of a myofibril in a muscle cell, composed of an array of overlapping thick and thin filaments between two adjacent Z discs. (Gene Ontology, GO_0060299))
HRG, PLXNB3, SLIT2 (negative regulation of lamellipodium assembly; Any process that decreases the rate, frequency or extent of the formation of a lamellipodium, a thin sheetlike extension of the surface of a migrating cell. (Gene Ontology, GO_0010593))
FOXP1, RC3H1, RC3H2 (t follicular helper cell differentiation; The process in which a relatively unspecialized T cell acquires specialized features of a mature T follicular helper cell. (Gene Ontology, GO_0061470))
CYP2F1 (chlorinated hydrocarbon metabolic process; The chemical reactions and pathways involving chlorinated hydrocarbons, any hydrocarbon with one or more chlorine atoms attached to it. (Gene Ontology, GO_0042196))
CDA, MAPK1, TET2 (cytosine metabolic process; The chemical reactions and pathways involving cytosine, 4-amino-2-hydroxypyrimidine, a pyrimidine derivative that is one of the five main bases found in nucleic acids; it occurs widely in cytidine derivatives. (Gene Ontology, GO_0019858))
